Disease: exanthem
Species: Rattus norvegicus
Database: Alliance of Genome Resources disease annotations
Description: A skin disease that is characterized by a rash that results from a variety of causes including bacteria, viruses, toxins, drugs and autoimmune disorders.
Identifier: DOID:0050486
Synonyms: exanthema; rash; skin rash
Parent terms: is a skin disease
Child terms with annotated genes: viral exanthem (1)
Evidence codes: IEA electronic annotation

Associated genes (2):
- Ccl20 (C-C motif chemokine ligand 20): marker via orthology, IEA based on CCL20 (Hsa)
- Ccr6 (C-C motif chemokine receptor 6): marker via orthology, IEA based on CCR6 (Hsa)

Further genes annotated to more specific terms (1):
Cdkn2b
